# zeta DNA polymerase complex

Organism: Macaca mulatta
Source: Gene Ontology annotations
Aspect: cellular component
Evidence codes: IBA biological aspect of ancestor; IEA electronic annotation

A heterodimeric DNA polymerase complex that catalyzes error-prone DNA synthesis in contexts such as translesion synthesis and double-stranded break repair. First characterized in Saccharomyces, in which the subunits are Rev3p and Rev7p; a third protein, Rev1p, is often associated with the polymerase dimer.

Genes annotated directly (3):
- MAD2L2 (mitotic arrest deficient 2 like 2): part of, IBA; IEA
- REV3L (REV3 like, DNA directed polymerase zeta catalytic subunit): part of, IEA; IBA
- POLD2 (DNA polymerase delta 2, accessory subunit): part of, IEA; IBA

Identifier: GO:0016035
Parent terms: is a DNA polymerase complex
